GO term: interleukin-27 receptor activity
Species: Macaca mulatta
Database: Gene Ontology annotations
Description: Combining with interleukin-27 and transmitting the signal from one side of the membrane to the other to initiate a change in cell activity.
Identifier: GO:0045509
Synonyms: IL-27 receptor activity; IL-27R
Parent terms: is a interleukin-17 receptor activity
Aspect: molecular function
Evidence codes: IBA biological aspect of ancestor; IEA electronic annotation

Genes annotated directly (2):
- IL27RA (interleukin 27 receptor subunit alpha): enables, IEA; IBA
- IL6ST (interleukin 6 cytokine family signal transducer): enables, IEA
